Organism: Escherichia coli K-12
Source: Gene Ontology annotations
Aspect: molecular function
Evidence codes: IBA biological aspect of ancestor; IDA direct assay; IEA electronic annotation; IMP mutant phenotype

Genes annotated directly (4):
- argE: enables, IEA
- chbG (chitooligosaccharide monodeacetylase ChbG): enables, IMP PMID:22797760; IBA
- lpxC: enables, IDA PMID:3288280
- ymdB: enables, IEA

Further genes annotated to more specific terms (3):
- acs (acetyl-CoA synthetase (AMP-forming))
- nagA
- ygeY (putative peptidase YgeY)

GO term: deacetylase activity
Catalysis of the hydrolysis of an acetyl group from a substrate molecule.
Identifier: GO:0019213
Parent terms: is a deacylase activity
Child terms with annotated genes: N-acetylglucosamine-6-phosphate deacetylase activity (1); acetylornithine deacetylase activity (2); protein lysine deacetylase activity (1); O-acetyl-ADP-ribose deacetylase activity (1)
